GO term: nucleosome
Species: Dictyostelium discoideum
Database: Gene Ontology annotations
Description: A complex comprised of DNA wound around a multisubunit core and associated proteins, which forms the primary packing unit of DNA into higher order structures.
Identifier: GO:0000786
Parent terms: is a protein-DNA complex; part of chromatin
Aspect: cellular component
Evidence codes: IBA biological aspect of ancestor; IC inferred by curator; IEA electronic annotation

Genes annotated directly (6):
- H1 (calmodulin-binding protein): part of, IEA
- H2Bv1 (histone H2B domain-containing protein): part of, IEA
- H4a (histone H4): is active in, IC PMID:33947439 | part of, IEA
- H2AX (histone H2A): is active in, IC PMID:33947439 | part of, IEA; IBA
- H4b (histone H4): is active in, IC PMID:33947439 | part of, IEA
- H3v2 (histone H3 domain-containing protein): part of, IBA

Genes annotated directly: part of, IEA; IBA (10):
- H3b (histone H3)
- H3a (histone H3)
- H3c (histone H3)
- H2AZ (histone H2A)
- H2Bv3 (histone H2B domain-containing protein)
- H2Av1 (histone H2A domain-containing protein)
- DDB_G0278587 (hypothetical protein)
- H2Av3 (histone H2A domain-containing protein)
- H2Av2 (histone H2A domain-containing protein)
- H3v1 (histone H3 domain-containing protein)
